# SPI1 (Spi-1 proto-oncogene)

Organism: Homo sapiens
Source: TransmiR v3, literature

Activated microRNAs (13):
- hsa-mir-142: PMID 27480083
- hsa-mir-146a: PMID 28399410, 21730352, 20375304
- hsa-mir-148a: HeLa;monocytes, ChIP, Luciferase reporter assay; PMID 32213710
- hsa-mir-155: feedback loop; PMID 21730352
- hsa-mir-21: PMID 18384814
- hsa-mir-22: PMID 27617961
- hsa-mir-223: PMID 17482553
- hsa-mir-23a: PMID 20399246
- hsa-mir-29b-1: Kasumi-1, ChIP; PMID 29532991
- hsa-mir-338: PMID 21730352
- hsa-mir-342: feedback loop; PMID 21730352
- hsa-mir-424: feedback loop; PMID 18056638, 20972335
- hsa-mir-615: PMID 25987019

Repressed microRNAs (7):
- hsa-mir-17: PMID 21897363
- hsa-mir-18a: feedback loop; PMID 21897363
- hsa-mir-199a-2: PMID 25258381
- hsa-mir-19a: PMID 21897363
- hsa-mir-19b-1: PMID 21897363
- hsa-mir-20a: PMID 21897363
- hsa-mir-92a-1: PMID 21897363
